# Canonical ventral ganglionic, Brain

Organism: Homo sapiens
Source: singleCellBase
Tissue: Brain

Markers, PMID 32049002 (1):
NKX2_1

Papers: Synthetic Analyses of Single-Cell Transcriptomes from Multiple Brain Organoids and Fetal Brain
